Organism: Homo sapiens
Source: ChEA3 tissue library, breast
Content: genes co-expressed with the factor in samples of this tissue

Co-expressed genes (300):
AC092881.1 ZNF814 ZNF587 ZBTB37 PHC3 SMG1 MDM4 SMG1P1 UBN2 VPS13B RP11-393I2.2 INO80D ZNF552 ASH1L ALMS1 SMG1P3 TRMT44 AP000769.1 RP11-1023L17.1 PATJ INTS6 DDX3P1 N4BP2L2 MGA ZNF460
THADA LRRC37A2 ZNF91 PSMD10P1 TATDN2P2 VPS13D LAX1 NPIPB4 HERC1 RP11-390P2.2 ZNF708 RP11-458D21.5 RP1 BIRC6 NBPF11 AC145141.1 NSUN5P1 ZNF652 ZNF518A ZNF234 ZRANB1 NOTCH2NLA ARID2 RP11-423E7.1 DROSHA
CTB-179I1.1 RPL7AP2 EIF5A2P1 RP4-612C19.2 RP5-884M20.4 WASH5P RP11-54I5.1 CTD-2182N23.1 ZNF33A OR2Z1 PRELID3BP7 TMEM88 CEP350 AP000889.1 RP11-76H14.2 IGKV1D-43 ZNF451 PPIAP30 DCAF16 RREB1 MCM9 SLC71A3P DGKH RP11-124L9.2 RGPD8
BRWD1 SHPRH OR5P1P AC140076.1 ZNF808 NHLRC2 BMS1P1 TMEM191C ZNF761 ZNF407 RANBP17 ZNF417 RAB5CP2 TTC6 DIP2C-AS1 LRBA VPS13C RP1-130L23.1 LRIG2 CDC42EP3P1 ENPP7P5 HELZ SMG1P4 HNRNPA1P24 ACY3
ATM RICTOR ZNF586 RP11-430A19.2 RBM12B PCM1 HAPSTR1 THAP9 USF3 PRR14L TPM3P9 AGO3 TAS2R30 RP11-503N18.5 PFN1P2 RP11-478C6.6 RP11-767L7.1 CTC-487M23.8 OR5BT1P ZNF562 AKAP13 ZNF264 RP5-1107A17.2 MON2 GTF2H2
AFG2A RAB40B INTS4P2 APOL6 ADAM22 ZNF841 ZBED6 AD000671.6 POTEI VN1R53P RALGAPA1 MPV17L ZNF43 SPG11 BLTP1 GPATCH2L GYS1 USP15 ZNG1A ATAD2B RP11-1264N5.1 CCSER1 ARID1B SETX TMEM161B
RP11-506H20.2 TAOK1 CPLANE1 ZNF154 RGPD6 TOR1AIP2 FTO CREBRF RP11-274B21.1 TMEM161BP1 DDX17 ZNF626 ZNF736 UHRF2P1 GVQW1 SYNE2 BBIP1 RP11-33B1.1 SMAD2 ADGRV1 ELK4 MYO9A ZKSCAN1 SPICE1 ZDHHC21
STXBP4 ZNF525 KCNA6 SPDYE16 TAS2R64P ZNF250 U2AF1L4 DMTF1 ZNF160 LPP RP11-548K12.2 TAF1 ZNF621 TSC1 USP34 CCDC157 ZNF514 RP11-437B10.1 PCGF1 KANSL1 ARL6IP1P2 EPC2 RNF213 ZNF776 RP11-767L7.2
MAPKAPK5 CFLAR GOLGA2P5 ZNF891 FRYL ZNF181 ENOSF1 RIF1 DMXL1 FAM193A TNFSF14 TYW5 CH17-64J14.4 PUS7L VPS13A ZNF780B EXOSC6 RPS15AP17 ZNF141 TIGD1 ZFX ZNF506 ZNF257 ZNF100 RP11-553D4.2
SCAI ZNF619 ZNF397 ZNF18 GPATCH2 MACF1 SCAF11 RP11-291L19.1 EIF4A1P8 SAR1B ZNF493 AC087163.2 RPL23P4 EIF5AP3 PIAS2 ZNF718 ALG13 AL645728.1 SLC35A3 PTPN4 MBD5 PBX1 MDN1 ZNF789 ABHD13
RP11-252A24.2 RGPD5 SFMBT2 REV3L RNF115 ELAC1 BMS1P2 ZFP30 BNIP3P40 NR2C2 LRRTM2 ZC3H11A POLR1HASP RP3-412A9.12 WDFY3 ZNF107 VMP1 CCNT2 RP11-453N18.1 DNAH14 HNRNPA1P64 RP11-572M11.2 DPY19L3 GDAP2 FNIP1
TRPS1 ITPR2 OR8D1 HELB ATXN3 RP11-295P9.2 ATR ZNF254 CNTD1 GABPB2 NEBL ZFYVE16 B3GALT2 ATF7IP SMIM10L2B ZNF714 RP11-39E3.5 TPTE2P2 DPF2 MYSM1 HNRNPDLP2 NBPF5P RP11-270L13.1 TAS2R50 MORC4

Transcription factor: ZNF587B (zinc finger protein 587B)
